Transcription factor: ZNF417 (zinc finger protein 417)
Species: Homo sapiens
Database: ChEA3 tissue library, innate immunity
Content: genes co-expressed with the factor in samples of this tissue

Co-expressed genes (300):
POLH, RP11-216N14.7, ZNF355P, RP11-950K24.2, CBLN4, ZNF488, SAMD11P1, RAD1P2, TNPO1P2, MTCO2P33, ADAM6, RP11-93O14.1, RP11-810K23.6, RP11-1360M22.2, ELOCP20, RP1-207H1.2, AC104978.1, TNPO1P3, ENPP7P6, RP5-828K20.1, ELOCP28, H4C16, RPL21P106, ILDR1, RP11-3D23.1,
RP11-58K22.2, TCEA1P4, ATP5MGP3, AP002884.2, RP4-535B20.2, CENPCP1, UBA52P5, RPS26P47, ZNF962P, IL3, RP11-468E2.6, LMAN1L, DNAH8, MLYCD, RP11-673D15.7, TRAF6P1, IGKV4-1, ZNF683, CENPC, IGHJ2, RP11-643G16.4, CH17-296N19.1, GAPDHP42, SEL1L2, RP11-369K16.1,
RPS7P7, DAOA, CGA, RSPH14, FANCC, CCNP, PSORS1C1, PPP1R2P1, UVSSA, RP11-6L6.2, MUC15, BAG5, RPS16P5, CNTNAP3, RP11-894J14.5, RP11-123C21.2, PIN4P1, AC098614.2, RPS11P7, PRKXP1, CCT8P1, C11orf65, NTAN1P2, ABCD2, SOX30,
RPS10P14, ZNF737, PWWP2A, CTC-421K24.1, RP11-355O1.7, IGHV4-34, ZBTB8OSP2, ZNF252P, EEF1DP2, CHIC1, BLK, TRIM60, SLC35F4, LTN1, HNRNPCP4, PTCD2, LRRFIP1P1, MKRN2OS, PTPN4, GINS3, TSTD3P, PIWIL1, KLF2P2, TUT4, C6orf163,
HNF1A, GRAP2, FAN1, WNT9B, ZNF814, LDAH, PABPC1P3, ZNF507, ARHGEF38, ZNF623, RPL23AP37, METTL21EP, RAF1, RP11-244J10.1, VWA2, RP11-466F5.6, RP11-118H4.1, DUSP18, RP11-302B13.5, RP11-553N16.1, RPS18P9, TRAF6, MEIKIN, L3MBTL1, RP11-390M11.1,
ABHD6, RP11-567M21.3, RPL5P5, CCDC138, SSX7, ASB15, LRTM3, NIPSNAP3B, SLC39A9, SPIN3, C4orf17, KCNRG, LINC00933, ADGRF3, MFSD2B, RBM41, DHX37, ZNF271P, FMO9P, RP11-460N11.2, RP11-244E17.1, SNX31, INHCAP, CHODL, POC5,
NPAT, PIGO, SMG1P5, TOGARAM1, RPA1, CFAP52, OR1AB1P, PPP1R3G, GTF2IP11, TRMT13, CALHM1, PEX3, TMPPE, TTLL10, CTB-133G6.1, ZNF43, RP11-252A24.2, RHOXF2, HNRNPA1P4, ZNF708, ZSCAN29, S1PR5, AC073072.1, STKLD1, TANGO6,
ANKUB1, ZNF718, RP11-492D6.3, BICDL2, NUCKS1P1, ZNF812P, FRMPD2, HNF4G, ARGFXP2, SRP54-AS1, ADAMTS7P4, PMS1, SLC25A21, GABPA, RP11-343H5.4, CREB1, NHLRC2, DPY19L2, RP3-393P12.1, TRIM46, PHF6, USF3, SOX5, SLAMF6, LIAS,
ZNF540, DCAF16, FMO5, CTSLP2, UNGP1, TBX21, RP11-43F13.1, LATS1, YAE1, EIF5AP2, LGR6, ZNF234, FNBP1P1, RPL30P11, ZNF254, USP51, GGT7, RPL23AP74, POTEH, ZNF12, CRLF3, RBM12B, BDP1, POLG2, CD19,
SLC22A11, RASSF9, G6PC1, SLC38A1, LSM11, CDC40, TMEM210, SIRT3, TSLIG2, TSSK6, LIN54, PDHB, ABC7-42418200C9.1, CARNMT1, DET1, ZNF587, LHX4, TAF9BP1, NAIF1, RHOXF2B, WFDC8, ARMC6, CIPC, ZNF717, SAMD12,
MOK, CHRM2, NUDT22, CCDC88C, WDFY1, TEX15, TET2, RP11-407P18.1, CCDC141, MRPL19, PBOV1, FCRLA, C11orf58, NUBPL, NOX5, RNF6, TIMM10B, UBA3, CTD-2124B8.2, POMK, APOBEC3D, IKBIP, BRAF, CTDSPL2, NCR3,
SIKE1, CCSAP, DNAJC24, GDAP2, ZNF543, MS4A1, BCO2, TMA16, CDKAL1, C2orf42, TLR10, RP11-203F10.6, IGHV4-31, ZDHHC21, ZNF420, SP3, ZNF713, AC133965.1, CCDC7, ZNF780A, CEP43, KIF17, CTD-2207O23.3, STAM2, APOD
